NFE2L1 (NFE2 like bZIP transcription factor 1)
Homo sapiens, ChEA3 tissue library, circulatory

Content: genes co-expressed with the factor in samples of this tissue

Co-expressed genes (300):
MAN2B1, P4HB, CLSTN1, NUCB1, LRP10, FAM234A, SUFU, PRKCSH, MEGF8, ZBTB4, CAMTA2, SLC39A7, IQSEC2, ZER1, PIGO, CHPF2, PLD3, TMEM132A, ATF6B, CNOT12, MAPK7, SLC38A10, NAGLU, CTC-281F24.5, ZNF513,
ARSA, FOXO4, SDF4, P3H3, EVI5L, TMEM63B, NLGN2, PLPPR2, HNRNPUL2-BSCL2, THAP8, NRBP2, SMPD1, INPPL1, TM9SF4, CC2D1A, TMEM256-PLSCR3, PPP2R5B, PANX2, GAA, SLC39A13, MINK1, PCYOX1L, PSKH1, PIGZ, NDST2,
NPR2, TMEM129, SHISA4, AGPAT1, USP21, CHST14, ACADVL, HSFX1, AP2A1, BMP1, MYPOP, SEMA4G, ABHD4, CBLN3, CD99L2, GRN, CLIP3, TRIM62, VPS39, SMG6, RRAS, BCL9, MAN2B2, RXRB, SGSH,
MOGS, ZBTB45, PIP5K1C, TNFSF12, MARVELD1, NCKAP5L, CYB5R3, TMEM214, PIGS, SLC9A1, GALNT2, B4GALT7, TMED9, CCDC92, DVL3, MARK4, WIZ, P3H4, ZDHHC8, TUBG2, SLC38A12, RUSF1, ABCD1, TMEM94, WDTC1,
PDLIM7, ADAMTS13, GLMP, VPS9D1, SPPL2B, DLG4, CLPTM1, NLRX1, NDST1, PLOD3, PXDN, MAPK3, IFT27, PPP1R9B, OS9, FBXO10, THRA, ZBTB7B, HCG4P3, TESK1, TMEM259, LRFN3, POFUT2, MAN1B1, BAHD1,
ZDHHC1, BET1L, TRPV4, MAP3K10, ATP6AP1, ZFP41, PDK2, ZBTB12, NAT9, ANO10, KCTD21, TMEM234, G6PC3, CRELD1, PCED1B, GBA1, LAMP1, BCORL1, ZNF862, BCKDK, DGCR2, TMEM184B, RHBDF1, ZBTB22, C11orf68,
PLOD1, ATG9A, MGAT4B, STK36, PHC1P1, GLB1, CANT1, ANO8, YIPF3, EHD2, RGP1, ULK1, NATD1, AL049829.1, TMEM240, IFFO1, ACTN1, TMEM143, CDIPT, MFAP2, BSDC1, SNPH, GGN, TBC1D9B, GNA12,
NACAD, NME4, PCNX3, CES2, TOLLIP, LOXL2, SAMD14, FHIP2B, CLSTN3, DNASE2, GBF1, SLC44A2, GPR108, PTBP1P, CTIF, CSNK1D, RP11-5A19.5, TMEM150A, MED25, RAI1, LZTS2, NAXD, STAT6, NHLRC1, FBXL9P,
MST1, SPATA20, FAM219A, GANAB, CHID1, ENGASE, NRSN2, DUSP8P5, TMCC2, FKRP, SPHK2, AC145212.2, TAB1, AC090958.5, MGAT1, LTBP3, SAXO4, TMEM115, PGLS, CD276, CD99, RTN2, TSNAXIP1, FKBP8, RFNG,
TMEM8B, ZSWIM8, MLLT1, USP20, SIRT3, MMP2, PIP4K2B, BTBD2, SCNN1D, POLL, WFS1, SPATA25, PHF1, PIAS3, SLC33A2, KIF3C, ATP13A1, ERBB2, LDB1, LRRC75B, TRIM8, SSH3, LIMK1, PPP1R12C, OCEL1,
TMEM42, TIMP2, MOSPD3, WBP1, SSR4P1, B4GAT1, TMEM253, SH3GL1, SIX5, NACC1, RAB1B, KLHDC9, TNPO2, ACBD4, GDI1, ZNF629, CEL, NECTIN2, POLD4, RAB5C, SCAF1, RAB13, GGA3, IDUA, MAPRE3,
SH2B1, DXO, EXOC7, TTYH3, MMP24OS, IPO13, GTPBP2, AC004754.3, GIPC1, DAGLA, ARHGEF17, RAB11FIP5, FAM167B, ARAP1, AC093162.5, MNMIP1, STIMATE, MEN1, CRAT, C22orf23, KDELR1, NHLRC4, ZNF575, TOX2, MXD4
